Disease: Osteoporosis, Postmenopausal
Species: Homo sapiens
Database: DisGeNET, all sources
UMLS: C0029458
Class: Disease or Syndrome

Score 0.3 or more (6):
PTH, TGFB1, TNF, IL6, IL1B, CAT

Score 0.1 to 0.3 (11):
HIF1A ACP5 PTK2B PTGER4 COL1A1 COL1A2 ESR1 LRP5 TNFRSF11B VDR TNFSF11

Score below 0.1, mostly text-mined (154):
BTF3P11, TNFRSF11A, IL17A, PTHLH, SOST, BGLAP, CTNNB1, ESR2, PIK3CA, PIK3CB, PIK3CD, PIK3CG, CALCA, DMD, IL1RN, BEST1, ARLN, BMP2, RUNX2, CNR2, CYP19A1, ELAVL2, IL1A, SMAD2, NPY,
PTH1R, REN, BRD2, RPS5, SPP1, TAC1, TRAF6, VEGFA, DANCR, SQOR, WNT3A, MIR214, ADRB1, AR, BMP4, C3, CACNG1, CASP3, CD14, CD34, CD38, CDX2, COL9A1, CSF1, CTSK,
EGR3, ETS1, EZH2, FLNA, GAPDH, GJA4, GLI2, GNAI2, GPX1, HLA-A, HLA-B, HP, PRMT1, IBSP, ICAM1, IGF1, LGALS8, SMAD4, MT2A, MTNR1B, NEO1, NPPB, SERPINE1, PLCG2, MAPK3,
MAP2K7, LGMN, RAC1, RAC2, RBBP4, RBP4, RDX, REL, CCL2, CCL4, CCL11, SFRP1, SLIT3, SOD2, SOX5, SOX9, TLR4, TNFRSF1A, UMOD, VIP, FGF23, NRIP1, ADIPOQ, CCL4L2, IL18BP,
SEMA3A, TUBA1B, CPQ, SEMA4D, PPWD1, SIRT1, CLCF1, SNHG1, DGCR5, IL36A, REM1, ARHGEF3, IL17D, GPR87, FBXW7, MEG3, DHTKD1, ITLN1, RETN, HAMP, GAS5, VKORC1, MAP9, FNDC1, TRIM63,
PTRH1, TMPRSS6, ADGRF5, IL27, TSLIG1, CCL4L1, MIRLET7C, MIR146A, MIR155, MIR203A, MIR21, MIR210, MIR27A, MIR320A, MIR98, MIR331, MIR338, MIR373, MIR422A, MIR409, MIR410, MIR503, CRNDE, NCF1, MIR542,
MIR618, MIR708, TRAP, CASC11
